resistance to chemicals: increased (aluminium sulfate)
Saccharomyces cerevisiae S288C, Saccharomyces Genome Database phenotype annotations

Parent terms: is a resistance to chemicals: increased

Genes whose perturbation gives this phenotype (1):
- CKA2 (casein kinase 2 catalytic subunit CKA2): null, homozygous diploid PMID:28194465
